# Memory CD4+ T cell, Bronchial vessel

Organism: Homo sapiens
Source: CellMarker 2.0
Tissue: Bronchial vessel
Condition: normal

Marker genes (4):
- CD3E (CD3 epsilon subunit of T-cell receptor complex): experiment (PMID 33208946)
- CD8A (CD8 subunit alpha): reported as CD8; experiment (PMID 33208946)
- COTL1 (coactosin like F-actin binding protein 1): experiment (PMID 33208946)
- LDHB (lactate dehydrogenase B): experiment (PMID 33208946)

Cell Ontology: CL:0000897
Papers: A molecular cell atlas of the human lung from single-cell RNA sequencing. Nature 2020 (PMID 33208946)
